Disease: oligodendroglioma
Species: Rattus norvegicus
Database: Alliance of Genome Resources disease annotations
Description: A relatively slow-growing glioma that is derived from oligodendrocytes and tends to occur in the cerebral hemispheres, thalamus, or lateral ventricle. They may present at any age, but are most frequent in the third to fifth decades, with an earlier incidence peak in the first decade. Histologically, these tumors are encapsulated, relatively avascular, and tend to form cysts and microcalcifications. Neoplastic cells tend to have small round nuclei surrounded by unstained nuclei. The tumors may vary from well-differentiated to highly anaplastic forms. (From DeVita et al., Cancer: Principles and Practice of Oncology, 5th ed, p2052; Adams et al., Principles of Neurology, 6th ed, p655)
Identifier: DOID:3181
Synonyms: oligodendroblastoma; oligodendroblastomas; oligodendroglial neoplasm; oligodendroglial tumor; oligodendrogliomas; well differentiated oligodendroglioma
Parent terms: is a high grade glioma
Evidence codes: IEA electronic annotation

Associated genes (4):
- Egf (epidermal growth factor): implicated via orthology, IEA based on EGF (Hsa)
- Mgmt (O-6-methylguanine-DNA methyltransferase): implicated via orthology, IEA based on MGMT (Hsa)
- Ptges3 (prostaglandin E synthase 3): marker via orthology, IEA based on PTGES3 (Hsa)
- Rb1 (RB transcriptional corepressor 1): implicated via orthology, IEA based on RB1 (Hsa)
